Organism: Homo sapiens
Source: DisGeNET, all sources
Class: Disease or Syndrome

Score 0.1 to 0.3 (7):
ATXN2, ATXN1, ERCC6, ATXN7, COQ2, MBTPS2, TTC19

Score below 0.1, mostly text-mined (21):
FXN, LY6E, APOE, CACNA1A, CASP3, CRH, GRIA2, GRIA3, GRM2, GRM3, PMM2, SLC1A1, SLC1A2, SLC1A3, SLC1A6, SMN1, SMN2, SNAP25, SNCA, VRK1, HAAO

Disease: Olivopontocerebellar Atrophies
UMLS: C0028968
